chromosome organization
Xenopus tropicalis, Gene Ontology annotations

A process that is carried out at the cellular level that results in the assembly, arrangement of constituent parts, or disassembly of chromosomes, structures composed of a very long molecule of DNA and associated proteins that carries hereditary information. This term covers covalent modifications at the molecular level as well as spatial relationships among the major components of a chromosome.

Identifier: GO:0051276
Synonyms: chromosome organisation; DNA condensation
Parent terms: is a organelle organization
Child terms with annotated genes: nucleotide-excision repair, DNA damage recognition (1); sister chromatid segregation (60); transcription-dependent tethering of RNA polymerase II gene DNA at nuclear periphery (6); sister chromatid cohesion (29); chromosome condensation (10); telomere organization (43); maintenance of DNA repeat elements (1); kinetochore organization (19); chromosome organization involved in meiotic cell cycle (29); synaptonemal complex organization (9); DNA conformation change (9)
Aspect: biological process
Evidence codes: IBA biological aspect of ancestor; IEA electronic annotation

Genes annotated directly (2):
- banf1 (barrier to autointegration nuclear assembly factor 1): involved in, IBA
- banf2 (BANF family member 2): involved in, IBA

Genes annotated directly: acts upstream of or within, IEA (13):
- haspin (histone H3 associated protein kinase)
- ino80 (INO80 complex ATPase subunit)
- ndc80 (NDC80 kinetochore complex component)
- smc1a (structural maintenance of chromosomes 1A)
- smc1b (structural maintenance of chromosomes 1B)
- smc2 (structural maintenance of chromosomes 2)
- smc3 (structural maintenance of chromosomes 3)
- smc4 (structural maintenance of chromosomes 4)
- smc6 (structural maintenance of chromosomes 6, gene 1)
- smc6.2 (structural maintenance of chromosomes protein 6 gene 2)
- smchd1 (structural maintenance of chromosomes flexible hinge domain containing 1)
- wapl (WAPL cohesin release factor)
- XB5905938 (provisional ortholog of PTTG1 regulator of sister chromatid separation, securin)

Further genes annotated to more specific terms (179):
abraxas1 abraxas2 acd actr2 akap8 akap8l ankrd53 arhgef10 atr aurkb bccip blm bub1 bub1b c4h1orf146 ccnb1 ccnb1.2 cdca5 cdca8 cdca9 cenpc cenph cenphl cenpi cenpk
cenpn cenpo cenpp cenpt cenpw cenpx champ1 chtf8 clasp1 ctc1 cul3 dclre1b dclre1c ddx11 dlgap5 dmc1 dna2 dscc1 eml4 ercc1 esco1 esco2 fancd2 gar1 hmbox1
hormad1 hus1 iho1 itgb3bp kash5 kif11 kif20b kif23 kif3b klhl22 knstrn kntc1 leprotl1 LOC100486631 LOC101734537 LOC116408313 lrrc34 mad1l1 majin map10 map9 mapre1 mau2 mcmbp mei4
meikin mis12 mis18a mre11 msh5 mzt1 naa50 nasp nbn ncapd2 ncapd3 ncapg ncapg2 ncaph ncaph2 nhp2 nipbl nsl1 nup107 nup133 nup155 nup98 nusap1 oip5 pcid2
pds5a pds5b phf13 pif1 pot1 ppp2r1a ppp2r1b ppp2r5c prc1 prc1.2 prkdc proser1 psmc3ip ptges3 racgap1 racgap1.2 rad21 rad50 rad51 rad51d rad52 rae1 ran rec8 recql4
rif1 rmi2 rnf212 rnf212b rpa2 rtel1 seh1l sgo1 sgo2 six6os1 ska1 ska3 slx1a slx4 spata22 spdl1 spice1 stag1 stag2 stag3 stn1 syce1 syce2 syce3 sycp1
tep1 terb1 terb2 terf1 terf2 terf2ip tert tex11 tex14 tex15 TGas113e22.1 tinf2 top1 top1.2 top1mt top2a top2b top3a top3b tpx2 trip13 tubg1 wrn xpa xrcc3
xrcc5 xrcc6 znf207 znf365
